Organism: Homo sapiens
Source: Harmonizome dataset TargetScan Predicted Nonconserved microRNA Targets
Set type: microRNA
Association: target gene-microRNA associations predicted using nonconserved miRNA seed sequences
Measurement: association by computational motif search

Genes (830):
BLNK FILIP1 ATP6V1G2 HSPB6 LBX2 CDC42 TMEM217 WDR5B RB1 TTC31 TTC9 TACC1 TERF1 FMO1 JADE1 DRC9 F9 NOTCH2NLA ENTPD3 CCDC30 KIF1B C7orf57 CCDC107 CSTF2T WNT8A
PSTPIP2 GOLPH3 RGCC PCDH15 TRMT10C FOXD4L4 GKN2 FOXD4L5 MEP1A PCSK7 EPS8L3 MIF4GD DSCAM NEK2 DNHD1 ATXN2L RNF175 FBXO4 MYL6 ZKSCAN7 SPAG6 ATP1B1 ARID1B VCAM1 PRKACB
PDK3 UTP11 CGN GLYATL3 ZWINT BRPF1 CD177 LIN28A KPNA3 SLC28A1 DRD1 GSTK1 KCNJ3 CCR1 VXN CNTD1 RUFY1 ZNF84 PLA1A UCHL5 COG5 NEGR1 CXCL9 RHAG CERKL
ZNF318 ZBTB35 HDAC8 KLF14 SLC14A2 PPP1R15B GPLD1 MLLT11 SEC23IP SLCO2A1 MMP3 RP2 SSBP3 SNRK AMACR FTO ANGPTL3 NSD1 WDR31 UHRF2 DMD SDR39U1 USP36 ACTMAP KRTAP19-3
PPIP5K2 NUDC UCMA FLJ44635 PLS3 PLCD4 ACSL5 DDX28 SH3GL2 GOLM1 XRCC5 BCL9 EIF1AX LRP2 CCDC86 RTTN SUOX RAPGEF5 PRDM1 SAMD13 APRT ANHX TDRKH STRADA CARF
GSPT1 PNP SP140 GPR183 HSPA9 HOXB3 RHBDL2 CCNH EFCAB5 KNSTRN HYDIN STX16 TOMM40 ATAT1 MCM10 SERPINB11 ZZZ3 TMEM242 NALCN GPRASP3 RELN RORC C1QTNF6 FOXD4L6 CNOT1
ERP29 SOD2 SYP PRPSAP1 TRIM47 GPR83 PDE4C LOC100132146 C5AR1 MKRN2 COL1A2 CDCA3 H2BC18 ACIN1 GTF2E1 ERLN F5 SYNGR2 ITSN2 TET2 FGF18 RNASE9 RAVER2 FGF23 WNT8B
SRP14 OTOF CAPN9 CXCL10 CNDP2 ZBTB9 PKD2 FETUB LOC100130705 FRA10AC1 ITPRIPL2 TP53TG3C TP53TG3B ZBTB7B PIGS ADGRG6 ZNF660 CRIP3 NPEPPS GUCY1A2 KLHDC10 B4GALNT1 CAPRIN1 SLC6A12 MRPS35
FXN GATA4 SYNPO TRAK1 DISP3 GDAP2 GTPBP2 RNF122 ADARB1 CTDSP2 CLDN20 HCFC1 TRAPPC14 TFE3 STYK1 PHF23 ANXA3 DMAC2 IGFBP3 HLA-DRB4 ZNF319 STAG3L1 ZDHHC14 VPS25 WFDC2
SERPINF2 ZMIZ2 GPR37L1 C9orf72 IPPK PCK1 RXRB EFNB2 TMEM266 CAPG CPLX3 KRABD3 CDC42SE2 CYP4Z1 MAP2K1 ZNF646 SLITRK2 MARVELD3 ADGRF5 POU3F4 SGK2 MTHFS NDUFC2-KCTD14 SELENOI ENTPD4
EHF NCAN SHPRH ZRANB2 ST8SIA3 USP46 UBE2N SH3D19 TMPRSS4 DNM3 COMMD4 DNAI2 ATP6AP1 CCR3 CLEC17A SLAIN1 NAA30 TAB3 ST20-MTHFS PDE2A PREP THUMPD1 STYX SLC35D2 RND3
AXL AKAP10 FKBP5 PATZ1 MARF1 UNC5B FGFBP3 YARS1 KIFBP AOPEP BTN3A3 TTBK2 KCTD14 SNX19 SLCO2B1 MAT1A PLLP GFM1 ANKS1A TMEM164 MLF2 LOC100507462 ITIH2 FOXN2 NUCKS1
CAPZA1 NAPA RAB33A FKBP11 PLS1 CDK5R1 FARSA RASSF3 TSEN2 NKIRAS2 ZPR1 MLF1 PRDM15 CYP4F3 ZG16 PRKAA1 BRPF3 EEF2KMT GYS1 LYN KRTAP5-9 CCDC43 LINC02897 EIF1AD ETHE1
PADI1 NDUFA6 SLC16A7 GANC EIF3D RAB8B SLC13A5 KIAA0825 FUT5 ADH1B MFGE8 NDUFA11 ZACN VAX1 KDELR1 PTPRA MPEG1 NOD1 CAMTA1 CEACAM19 GCSAML WDR43 FAM234B KCNG3 BPIFA1
TRIM68 SNX11 ZNF280A ELP1 FAM86B1 SEPTIN6 SPON2 ZIC2 PPP1R10 MAPRE2 ARHGEF3 BEND3 NUP50 ST6GALNAC3 ARHGAP18 GSTT2 EPN1 PIGR PTK2B GGT5 PHYHIPL STAR CREBZF LYSMD1 OPN3
LGI4 ABHD13 ZSCAN23 E2F2 PBOV1 ANO1 CD6 KCNRG NCBP3 ZMAT2 DZANK1 NUCLEOLIN FAM218A TRMT5 COMMD10 DCAF7 AGO3 TRIM22 FAM86C1P VKORC1L1 AGRN ALDH1B1 ABI2 INCA1 NEK9
DSN1 GPR62 RABGAP1 STEAP4 IPO8 CIMAP1D GSTT2B GALNT9 DYNLL2 CCDC152 TTLL6 HS3ST2 PSAT1 RBX1 SMS SOX9 WDR91 APOOL XPNPEP1 ARPIN-AP3S2 JPH4 MIA3 NEDD4L GAMT RAB36
C1orf198 MCM6 VSTM2B LRRC57 CIMAP3 LBR TBX15 LYPLAL1 LYSMD4 CASR GEMIN8 ZNF200 USP51 TMEM185B ANKRD17 CNP DRAM1 CDC20B GAP43 TMSB4X SALL2 PLCXD1 NLGN2 PTPN21 CCDC83
CHRNB3 IRF6 ANTXR1 FNDC3A PAK2 PRAF2 NUP210 BTBD3 IFT70A TNR IL12RB2 AP3S2 FHL3 MAPK1IP1L HLA-DQA2 OSCAR HIF1AN FAT4 PLCXD2 ABCA3 HAP1 TBX19 HSPE1-MOB4 UBXN4 AK5
FZD7 FLJ45513 ZMYND8 ARHGAP36 MOB4 NSD3 DUSP14 ZNF333 WDFY2 STUM UBFD1 WDR73 MED22 LSM12 ZNF18 H2BW2 RIPPLY3 HSPA12A CD274 HHAT ARHGAP20 ATM DPF2 ZBED4 PWWP3B
DNAJC27 NXPH4 SRPK2 HLA-DQA1 VANGL2 FRY TMSB4XP8 SACK1F BMF ARK2N CMTM4 PLA2R1 TLN2 SLC66A3 METTL21A PODN ARID1A TOGARAM2 ALDH1A1 MID1 MON2 XPO5 LANCL1 TPX2 CC2D1B
CHD8 LGI3 COPB1 ATP1B2 NWD1 CACNB1 GORASP1 TMEM167B ASPH KDM4C RFTN2 PARP6 DCAF16 POLI ARHGEF40 PHOX2A BAZ1B LSM11 DLX4 NR3C1 SERAC1 FECH MS4A4A ZNF501 SNRPD3
PLEKHS1 NKPD1 CREB5 SETD4 DZIP3 NYNRIN MYO1E NUMA1 SETDB2 IL20RB ZNF841 RFLNB HERC3 RALGPS1 STRN4 SLC35B4 ZNF510 ARL8A NCSTN RBM24 KCNMA1 CLDN16 GNAL KLK10 ASF1B
ARSB NAV3 SLC16A2 SYS1 STOM ZDHHC9 TXNL4B HEYL DPH3 PROZ HECW1 BCAS3 SLC16A12 SENP1 CYP3A43 HAUS5 TPK1 MN1 NFAM1 EFNA1 PAK6-AS1 ZNF263 ASPHD2 SLITRK6 CD200R1
SSRP1 IGF2BP1 RCC1L DRC11 POP1 TSPAN17 HDAC5 RPRD1A MKRN3 MROH9 RGMB RNF220 TTC5 AP3B1 ANK3 ZDHHC21 PCSK1 JPH2 FAM110B CCDC92 CDCA8 HMG20A MTMR3 YIPF5 ARHGAP33
SLC9A2 RPS6KC1 C2orf66 CARTPT CCNG1 ARMH3 CXCL3 FRS2 CACNA2D2 KCNK2 CILP2 INSM2 KLHL12 KCNK13 CYP11B2 CD300LD-AS1 PGBDF TMEM80 COPZ1 SEMA6A PEAR1 ADNP RNF182 CRYZ SMAD9
AP1S1 SLC67A2 JARID2 CEACAM1 PRKCB CDK4 OTULIN TCF21 FGF5 SNX3 ARHGAP19 RTL10 N4BP2L1 RPH3A RTL4 CHCHD1 SEM1 INTS9 ST7 HAND1 TSPAN4 ANXA6 TSPAN6 YPEL2 KLHDC7B
HOXA1 KLK2 DLG3 HTR4 SLC15A4 CA5B SPATA13 KCTD16 RPL28 CCL2 SLC39A9 S100A12 NEURL1 EIF2B5 KIF21B ATP13A3 IQGAP3 STX18 RFX6 IL17RE RNF43 PTPN4 GPR135 IPCEF1 GPR132
ATP8B4 PAX1 KCNJ1 CDHR5 USP22 UBE3C CCDC15 RPL36A REXO1 TNN CCDC77 SPOUT1 PTPN18 TMEM255A RTN1 ACOT13 MAML1 HDGF LSM8 INTS7 XDH SPICE1 LMAN1 CARD18 SMYD4
FEZF1 NFS1 NFATC2IP KRT1 HSPA6 SDHAF1 LOX ARHGAP23 ATOSA AJAP1 FZD2 ZNF805 ERC2 MSI1 RNF5 NLRP8 ANPEP BPTF GANAB STRADB YKT6 TRPM7 ACP7 TSC1 DLD
AP1M1 ZNF3 GZF1 ZSWIM5 LZTS1 VASH1 CD53 RPH3AL F12 SGSM1 DMC1 CTAGE1 PHLDA3 SLC13A1 STPG4 EEIG1 PHF14 SNTB1 FIBIN SLC9A6 SPRTN HEPACAM USP9X CEP170 REEP5
ZNF843 COL23A1 KCNH8 SUSD6 ZNF32 EFS KRTAP5-8 ENC1 ZNF566 PRDM8 DHTKD1 SETBP1 CNGB3 MMP20 VASH2 ENTREP1 KRT77 PRR3 SLC11A2 ILRUN GSK3B MAK16 KALRN CEP68 ZBTB2
CXCL14 MEOX1 RNF217 CD46 CCND1 NKAPL UBE2R2 OAS2 SYNE1 PSMD5 PIGN BCAP29 WFDC3 RSPH6A CRMP1 PLEKHA7 CALCOCO2 RGS5 ADCYAP1 RGS9 MRPL50 IGSF22 FZD3 NIBAN1 SETX
VPS11 FAM177A1 NCOA7 DEPDC5 NDE1

Set: hsa-miR-3153
Link: http://www.targetscan.org/cgi-bin/targetscan/vert_70/targetscan.cgi?mirg=hsa-miR-3153
